# department

Organism: Homo sapiens
Source: Harmonizome dataset GeneRIF Biological Term Annotations
Set type: biological term
Association: gene-biological term associations from literature-supported statements describing functions of genes
Measurement: association by literature curation

Genes (11):
ADM, AVP, CST3, FABP3, FGF23, LCN2, NPPB, PAPPA, S100B, TNNI3, TNNT2
